Organism: Homo sapiens
Source: Enrichr library Rummagene signatures
Set type: gene sets mined from supplementary tables of open-access papers
Resource: https://rummagene.com/

Labelled up (289):
AASS ACTA1 ACTC1 ACVR2B ADCY2 ADD2 ADGRG2 ADGRV1 AIF1L ALPL AMT ANK3 AP1M2 AP1S2 APOC1 APOE ARID3B ASRGL1 B4GALT6 BEND4 BEX1 BEX2 BLM BST2 CA11
CA14 CALB1 CBX2 CCND2 CD200 CD24 CDC25A CDCA7 CDH1 CDH3 CDO1 CDS1 CECR2 CENPV CFAP95 CGNL1 CHD7 CKMT1A CKMT1B CLDN10 CLDN6 CLDN7 CNMD CNTNAP2 COBL
COCH COL4A6 COL9A3 CPVL CRABP1 CRISPLD1 CRMP1 CTSL CTSV CXADR CXCL5 CXCL6 CXCR4 CYP26A1 CYP2S1 CYYR1 DCLK1 DDX25 DEPDC1B DIPK1B DMKN DNMT3A DNMT3B DPPA2 DPPA4
DRAXIN DSC2 DSG2 EDNRB EGLN3 ELAVL2 EPB41L4B EPCAM EPHA1 EPPK1 ERBB3 ESRP1 ESRP2 F11R F2RL1 FABP5 FABP5P3 FAM124A FAM169A FGF13 FGFR2 FGFR3 FLVCR1 FOXA3 FOXH1
FRAT2 FREM2 FZD3 FZD5 GABRB3 GAL GAP43 GATM GCA GCNT2 GDF3 GLDC GNG4 GPC4 GPM6B GPR160 GPR19 GPRC5B GRB14 GRK3 HAS3 HELLS HEY2 HMGB3 HOOK1
HS6ST2 ICA1 IDO1 IGF2BP1 IGFBP2 IGFBPL1 IGSF3 INAVA IQGAP2 ITLN1 ITLN2 ITM2A JARID2 JPH1 KCNG3 KCNQ2 KDR KIF1A KIF5C KLHL23 KRT18 KRT8 L1TD1 LCK LEFTY1
LEFTY2 LIN28A LIN28B LRATD2 LRRC8B LRRN1 MAL2 MAP7 MEGF10 MOB3B MSANTD3-TMEFF1 MTF2 MYCN MYO5C NANOG NANOGP1 NANOGP8 NAP1L2 NAP1L3 NASP NEBL NEFL NELL2 NLGN4X NLGN4Y
NLRP2 NLRP7 NMRK2 NMU NODAL NR6A1 NRARP NSG1 NTS OLFM1 ORC1 OTX2 PAIP2B PARD6B PCDHA6 PCDHA8 PDPN PDZD4 PHC1 PIM2 PIPOX PLAAT3 PLP1 PLS1 PMAIP1
PMEL POLR3G POU5F1 POU5F1B PPM1E PPM1H PPP1R9A PPP2R2B PRDM14 PRKCQ PROM1 PRR5 PRSS8 PTPRD PTPRZ1 RAB25 RAB3IP RASGEF1A RASL11B RBM47 RBP1 RBPMS2 RIMS3 RND2 RNF125
RPL21 SALL2 SALL3 SALL4 SBK1 SCG3 SCGB3A2 SCNN1A SEMA6A SEPHS1 SERPINB9 SFRP2 SH3GL3 SHISA2 SINHCAF SLC16A10 SLC16A9 SLC2A14 SLC2A3 SLC7A3 SNCA SNRPN SNURF SNX10 SORL1
SOX11 SOX2 SOX4 SPINT1 SPINT2 SPP1 ST6GAL1 ST6GALNAC3 STOX2 STRBP SYNGR3 SYT1 SYT6 TDRP TENT5B TERF1 TET1 TIAM1 TMEFF1 TNNT1 TOX3 TPD52 TRIM24 TRIM71 TUBB2B
UGT8 UNC5D USP44 VAMP8 VANGL2 VASH2 VRTN VSNL1 ZFP42 ZIC2 ZIC3 ZNF423 ZNF711 ZSCAN10

Gene set: PMC2941458-pone.0012664.s015.xls-up ES ipS-Unnamed 1
Study: PMC2941458
